LANREOTIDE
Homo sapiens, Probes & Drugs

Targets (4):
- SSTR3 (somatostatin receptor 3): cellular pActivity 7.2
- SSTR5 (somatostatin receptor 5): agonist; cellular pActivity 8.4; drug target
- SSTR2 (somatostatin receptor 2): cellular pActivity 9.3
- SSTR1 (somatostatin receptor 1): cellular pActivity 6.3
